Gene set: PMC7550743 F3
Species: Homo sapiens
Database: Enrichr library PFOCR Pathways 2023
Study: PMC7550743
Set type: genes read from a pathway figure of a published paper
Resource: https://pfocr.wikipathways.org/

Genes (17):
ASNS, CDH1, CXCL5, FOXO3, GABRP, GOT2, GSK3B, HSF1, KCNN4, KRAS, MAK, ME1, MMP1, MMP1A, MMP9, MTOR, SLC7A11
